Organism: Homo sapiens
Source: Enrichr library DisGeNET
Set type: genes associated with a disease
Resource: https://www.disgenet.org

Genes (31):
ADA, ADAM10, APOE, APP, CCL2, CCL8, CD40, CD40LG, CD9, CHP1, CLU, CSF2, DCLRE1C, E2F1, IGF2R, ITIH4, LAMC2, LIG4, MIR146A, NOS2, NRSN1, PDGFB, SPP1, SST, TMED2,
TNF, TNFRSF1A, TPPP, WDTC1, XRCC5, ZNF175

Set: HIV encephalitis
